tetrahydrofolate biosynthetic process
Xenopus laevis, Gene Ontology annotations

The chemical reactions and pathways resulting in the formation of tetrahydrofolate, 5,6,7,8-tetrahydrofolic acid, a folate derivative bearing additional hydrogens on the pterin group.

Identifier: GO:0046654
Synonyms: tetrahydrofolate anabolism; tetrahydrofolate biosynthesis; tetrahydrofolate formation; tetrahydrofolate synthesis
Parent terms: is a folic acid-containing compound biosynthetic process; is a tetrahydrofolate metabolic process
Child terms with annotated genes: 10-formyltetrahydrofolate biosynthetic process (1); tetrahydrofolate interconversion (7)
Aspect: biological process
Evidence codes: IEA electronic annotation

Genes annotated directly (3):
- gch1.S (GTP cyclohydrolase 1 S homeolog): acts upstream of or within, IEA
- dhfr.L (dihydrofolate reductase L homeolog): acts upstream of or within, IEA
- gch1.L (GTP cyclohydrolase 1 L homeolog): acts upstream of or within, IEA

Further genes annotated to more specific terms (7):
- mthfr.L (methylenetetrahydrofolate reductase (NAD(P)H) L homeolog)
- shmt2.S (serine hydroxymethyltransferase 2 (mitochondrial) S homeolog)
- shmt1.L (serine hydroxymethyltransferase 1 (soluble) L homeolog)
- mthfr.S (methylenetetrahydrofolate reductase (NAD(P)H) S homeolog)
- mthfd1.L (methylenetetrahydrofolate dehydrogenase (NADP+ dependent) 1, methenyltetrahydrofolate cyclohydrolase, formyltetrahydrofolate synthetase L homeolog)
- mthfd1l.L (methylenetetrahydrofolate dehydrogenase (NADP+ dependent) 1 like L homeolog)
- shmt2.L (serine hydroxymethyltransferase 2 (mitochondrial) L homeolog)
